regulation of neurogenesis
Bos taurus, Gene Ontology annotations

Any process that modulates the frequency, rate or extent of neurogenesis, the generation of cells in the nervous system.

Identifier: GO:0050767
Parent terms: is a regulation of nervous system development; is a regulation of cell development
Regulates: regulates neurogenesis
Child terms with annotated genes: regulation of gliogenesis (24); negative regulation of neurogenesis (32); positive regulation of neurogenesis (75)
Aspect: biological process
Evidence codes: IBA biological aspect of ancestor; IEA electronic annotation; ISS sequence or structural similarity

Genes annotated directly (4):
- FXR1 (FMR1 autosomal homolog 1): involved in, IEA; ISS
- HMGB2 (high mobility group box 2): involved in, ISS; IEA
- MEST (mesoderm specific transcript): involved in, ISS
- YTHDF2 (YTH N6-methyladenosine RNA binding protein F2): involved in, ISS; IEA

Genes annotated directly: involved in, IEA (7):
HLTF, SLIT2, PTN, S100A10, FEZF1, KDM1A, NOS1

Genes annotated directly: involved in, IBA (7):
- ASCL2 (achaete-scute family bHLH transcription factor 2)
- BHLHE40 (basic helix-loop-helix family member e40)
- HELT (helt bHLH transcription factor)
- HES1 (hes family bHLH transcription factor 1)
- HES2 (hes family bHLH transcription factor 2)
- HEY1 (hes related family bHLH transcription factor with YRPW motif 1)
- HEYL (hes related family bHLH transcription factor with YRPW motif like)

Further genes annotated to more specific terms (99):
ANKRD27 APPL2 ARHGEF2 BMPR2 CAMK2B CAPRIN1 CAPRIN2 CCL11 CDH2 CDKL3 CNTF CTNNB1 CUL7 CUX2 CX3CR1 DCT DHX36 DIP2B DSCAM DYNLT1 EFNA5 EFNB3 EGR2 EPHA7 FBXW8
FXR2 GDI1 GDPD2 GORASP1 GPER1 IFNG IGDCC4 IL1B IL34 IL6 ISLR ISLR2 JUP LDLR LHX2 LRP2 LRP4 MAP2 MAP3K13 MAP6 MEGF8 MME MT3 NAP1L1 NEFL
NOG NOTCH1 NR1D1 NUMB NUMBL OBSL1 OPRM1 PAFAH1B1 PAX6 PCM1 PLAG1 PLXNB1 PLXNB3 PLXND1 POU4F2 PRKCH PRKCI PRTG PTPRS RAB21 RAPGEF2 RASSF10 RELN RTN4 SEMA3G
SEMA4D SEMA7A SERPINE2 SERPINF1 SHOX2 SLITRK1 SMARCD3 SNW1 SORL1 SOX10 SOX8 SS18L1 TENM4 TGFB1 TGM2 TMEM98 TRIM32 TWF2 VIM WNT2 ZFYVE27 ZNF335 ZNF365 ZNF488
